Organism: Mus musculus
Source: miEAA, miRTarBase mature

microRNAs (1):
mmu-miR-34b-5p

microRNA set: Gpr173
